Organism: Homo sapiens
Source: miEAA, NPInter precursor

microRNAs (2):
- hsa-mir-222
- hsa-mir-320a

microRNA set: PCBP2
